photosystem I reaction center
Arabidopsis thaliana, Gene Ontology annotations

A photochemical system containing P700, the chlorophyll a dimer that functions as a primary electron donor. Functioning as a light-dependent plastocyanin-ferredoxin oxidoreductase, it transfers electrons from plastocyanin to ferredoxin.

Identifier: GO:0009538
Synonyms: photosystem I reaction centre
Parent terms: is a membrane protein complex; part of photosystem I
Aspect: cellular component
Evidence codes: IEA electronic annotation

Genes annotated directly: part of, IEA (8):
- PSAE-2 (photosystem I subunit E-2)
- PSAD-1 (photosystem I subunit D-1)
- PSAH-1 (photosystem I subunit H-1)
- PSAF (photosystem I subunit F)
- PSAE-1 (Photosystem I reaction centre subunit IV / PsaE protein)
- PSAD-2 (photosystem I subunit D-2)
- PSAL (photosystem I subunit l)
- PSAH2 (photosystem I subunit H2)
